# primary autosomal recessive microcephaly 17

Organism: Rattus norvegicus
Source: Rat Genome Database disease ontology annotations
Evidence codes: ISO sequence orthology

A primary autosomal recessive microcephaly that has material basis in homozygous or compound heterozygous mutation in the CIT gene on chromosome 12q24.

Genes annotated directly (1):
- Cit (citron rho-interacting serine/threonine kinase): ISO from OMIM; ISO from ClinVar PMID:25741868

Identifier: DOID:0070288
Synonyms: CIT-RELATED CONDITION; MCPH17
Parent terms: is a autosomal recessive primary microcephaly
